negative regulation of proteasomal protein catabolic process
Dictyostelium discoideum, Gene Ontology annotations

Any process that stops, prevents or reduces the frequency, rate or extent of proteasomal protein catabolic process.

Identifier: GO:1901799
Synonyms: down regulation of proteasomal protein catabolic process; down regulation of proteasome-mediated protein catabolic process; down regulation of proteasome-mediated protein catabolism; down-regulation of proteasomal protein catabolic process; down-regulation of proteasome-mediated protein catabolic process; down-regulation of proteasome-mediated protein catabolism
Parent terms: is a negative regulation of protein catabolic process; is a regulation of proteasomal protein catabolic process
Regulates: negatively regulates proteasomal protein catabolic process
Child terms with annotated genes: negative regulation of ERAD pathway (1)
Aspect: biological process
Evidence codes: IBA biological aspect of ancestor

Genes annotated directly (1):
- psmF1 (proteasome inhibitor PI31 subunit): involved in, IBA

Further genes annotated to more specific terms (1):
usp14
